Organism: Danio rerio
Source: Alliance of Genome Resources disease annotations
Evidence codes: IEA electronic annotation

Associated genes (1):
- tars2 (threonyl-tRNA synthetase 2, mitochondrial): implicated via orthology, IEA based on TARS2 (Hsa)

Disease: combined oxidative phosphorylation deficiency 21
A combined oxidative phosphorylation deficiency characterized either by onset within the first months of life of severe hypotonia, failure to thrive, epilepsy, and early death or by onset after 6 months of life with a milder course and longer survival that has material basis in homozygous or compound heterozygous mutation in the TARS2 gene on chromosome 1q21.2.
Identifier: DOID:0111465
Synonyms: COMBINED OXIDATIVE PHOSPHORYLATION DEFECT TYPE 21; COXPD21
Parent terms: is a autosomal recessive disease; is a combined oxidative phosphorylation deficiency
